Relations of Homo sapiens MIR122 in curated interaction databases, through Pathway Commons

MIR122 interacts with AIMP1 (BioGRID) [PMID 28431233]; AIMP2 (BioGRID) [PMID 28431233]; ATF1 (BioGRID) [PMID 28431233]; C1QBP (BioGRID) [PMID 28431233]; CPSF1 (BioGRID) [PMID 28431233]; DARS1 (BioGRID) [PMID 28431233]; DDX1 (BioGRID) [PMID 28431233]; DDX21 (BioGRID) [PMID 28431233]; DDX3X (BioGRID) [PMID 28431233]; DHX37 (BioGRID) [PMID 28431233]; EDC4 (BioGRID) [PMID 28431233]; EIF2AK2 (BioGRID) [PMID 28431233]; EPRS1 (BioGRID) [PMID 28431233]; ERAL1 (BioGRID) [PMID 28431233]; FUS (BioGRID) [PMID 28431233]; HNRNPA0 (BioGRID) [PMID 28431233]; HNRNPA1 (BioGRID) [PMID 28431233]; HNRNPA2B1 (BioGRID) [PMID 28431233]; HNRNPA3 (BioGRID) [PMID 28431233]; HNRNPF (BioGRID) [PMID 28431233]; HNRNPH1 (BioGRID) [PMID 28431233]; HNRNPH2 (BioGRID) [PMID 28431233]; HNRNPH3 (BioGRID) [PMID 28431233]; HNRNPK (BioGRID) [PMID 28431233]; HNRNPL (BioGRID) [PMID 28431233].
MIR122 interacts with HNRNPM (BioGRID) [PMID 28431233]; HNRNPR (BioGRID) [PMID 28431233]; IARS1 (BioGRID) [PMID 28431233]; IGF2BP1 (BioGRID) [PMID 28431233]; IGF2BP2 (BioGRID) [PMID 28431233]; IGF2BP3 (BioGRID) [PMID 28431233]; KARS1 (BioGRID) [PMID 28431233]; LARP7 (BioGRID) [PMID 28431233]; LIN28A (BioGRID) [PMID 28431233]; LIN28B (BioGRID) [PMID 28431233]; LRPPRC (BioGRID) [PMID 28431233]; MARS1 (BioGRID) [PMID 28431233]; MATR3 (BioGRID) [PMID 28431233]; NOL6 (BioGRID) [PMID 28431233]; NONO (BioGRID) [PMID 28431233]; NUDT16L1 (BioGRID) [PMID 28431233]; NUDT21 (BioGRID) [PMID 28431233]; PDCD11 (BioGRID) [PMID 28431233]; PLOD1 (BioGRID) [PMID 28431233]; PRMT1 (BioGRID) [PMID 28431233]; PTBP1 (BioGRID) [PMID 28431233]; PTBP3 (BioGRID) [PMID 28431233]; PUF60 (BioGRID) [PMID 28431233]; PURA (BioGRID) [PMID 28431233]; QARS1 (BioGRID) [PMID 28431233].
MIR122 interacts with RARS1 (BioGRID) [PMID 28431233]; RBFOX2 (BioGRID) [PMID 28431233]; RBM14 (BioGRID) [PMID 28431233]; RBM14-RBM4 (BioGRID) [PMID 28431233]; RTCA (BioGRID) [PMID 28431233]; RTCB (BioGRID) [PMID 28431233]; SF3A1 (BioGRID) [PMID 28431233]; SF3B1 (BioGRID) [PMID 28431233]; SF3B2 (BioGRID) [PMID 28431233]; SF3B3 (BioGRID) [PMID 28431233]; SFPQ (BioGRID) [PMID 28431233]; STRBP (BioGRID) [PMID 28431233]; SYNCRIP (BioGRID) [PMID 28431233]; TAF15 (BioGRID) [PMID 28431233]; TENT2 (BioGRID) [PMID 28431233]; TRA2A (BioGRID) [PMID 28431233]; TRA2B (BioGRID) [PMID 28431233]; UPF1 (BioGRID) [PMID 28431233]; UTP20 (BioGRID) [PMID 28431233]; YBX1 (BioGRID) [PMID 28431233]; YBX3 (BioGRID) [PMID 28431233]; ZNF346 (BioGRID) [PMID 28431233].